Organism: Gallus gallus
Source: Gene Ontology annotations
Aspect: cellular component
Evidence codes: IEA electronic annotation

Genes annotated directly: located in, IEA (7):
TRPA1, CLRN2, A0A8V0Z2K3, PTPRQ, USH2A, EPS8L2, WHRN

Further genes annotated to more specific terms (42):
- RSPH9 (radial spoke head component 9)
- PCDH15 (protocadherin related 15)
- ANKS4B (ankyrin repeat and sterile alpha motif domain containing 4B)
- RHOC (ras homolog family member C)
- RDX (radixin)
- DIAPH3 (diaphanous related formin 3)
- MYO7A (myosin VIIA)
- MKKS (MKKS centrosomal shuttling protein)
- TRIOBP (TRIO and F-actin binding protein)
- OSBPL2 (oxysterol binding protein like 2)
- CDC14B (cell division cycle 14B)
- MYO1C (myosin IC)
- TMC1 (transmembrane channel like 1)
- USH1C (USH1 protein network component harmonin)
- EPS8 (epidermal growth factor receptor pathway substrate 8)
- DCDC2 (doublecortin domain containing 2)
- LOXHD1 (lipoxygenase homology domains 1)
- A0A8V0YX67
- MPP1 (membrane palmitoylated protein 1)
- IFT20 (intraflagellar transport 20)
- PDZD7 (PDZ domain containing 7)
- HOMER2 (homer scaffolding protein 2)
- MYO3A (myosin IIIA)
- MYO3B (myosin IIIB)
- FCHSD2 (FCH and double SH3 domains 2)
- DFNB59 (deafness, autosomal recessive 59)
- CDC14A (cell division cycle 14A)
- GRXCR1 (glutaredoxin and cysteine rich domain containing 1)
- PAFAH1B1 (platelet activating factor acetylhydrolase 1b regulatory subunit 1)
- ADGRV1 (adhesion G protein-coupled receptor V1)
- TSPEAR (thrombospondin type laminin G domain and EAR repeats)
- RIPOR2 (RHO family interacting cell polarization regulator 2)
- PLS1 (plastin 1)
- CLRN1 (clarin 1)
- RAC1 (ras-related C3 botulinum toxin substrate 1 (rho family, small GTP binding protein Rac1))
- ATP8B1 (ATPase phospholipid transporting 8B1)
- SLC9A3R1 (SLC9A3 regulator 1)
- KPTN (kaptin, actin binding protein)
- ESPN (espin)
- TWF2 (twinfilin actin binding protein 2)
- FSCN2 (fascin actin-bundling protein 2, retinal)
- CIB2 (calcium and integrin binding family member 2)

GO term: stereocilium bundle
A bundle of cross-linked stereocilia, arranged around a kinocilium on the apical surface of a sensory hair cell (e.g. a neuromast, auditory or vestibular hair cell). Stereocilium bundles act as mechanosensory organelles by responding to fluid motion or fluid pressure changes.
Identifier: GO:0032421
Synonyms: stereocilia bundle
Parent terms: is a cluster of actin-based cell projections
Child terms with annotated genes: stereocilia coupling link (6); stereocilium (39); kinocilium (8)
